# succinate-hydroxymethylglutarate CoA-transferase activity

Organism: Macaca mulatta
Source: Gene Ontology annotations
Aspect: molecular function
Evidence codes: IBA biological aspect of ancestor; IEA electronic annotation

Catalysis of the reaction: 3-hydroxy-3-methylglutarate + succinyl-CoA = (3S)-3-hydroxy-3-methylglutaryl-CoA + succinate.

Genes annotated directly (1):
- SUGCT (succinyl-CoA:glutarate-CoA transferase): enables, IBA; IEA

Identifier: GO:0047369
Parent terms: is a CoA-transferase activity
